thyroid dyshormonogenesis 4
Homo sapiens, Rat Genome Database disease ontology annotations

A familial thyroid dyshormonogenesis that has material basis in homozygous or compound heterozygous mutation in IYD on chromosome 6q25.1.

Identifier: DOID:0112188
Synonyms: congenital hypothyroidism due to dyshormonogenesis 4; deiodinase deficiency; genetic defect in thyroid hormonogenesis 4; iodotyrosine dehalogenase deficiency; IODOTYROSINE DEIODINATION DEFECT; IYD-related condition
Parent terms: is a autosomal recessive disease; is a familial thyroid dyshormonogenesis
Evidence codes: EXP inferred from experiment; IAGP association of genotype and phenotype

Genes annotated directly (1):
- IYD (iodotyrosine deiodinase): EXP from CTD; IAGP from ClinVar; IAGP from OMIM; 4 more
